Organism: Rattus norvegicus
Source: Gene Ontology annotations
Aspect: molecular function
Further genes annotated only to more specific terms: 562
Evidence codes: IBA biological aspect of ancestor; IDA direct assay; IEA electronic annotation; IMP mutant phenotype; ISO sequence orthology; ISS sequence or structural similarity; NAS non-traceable author statement; TAS traceable author statement

Genes annotated directly (13):
- Dhcr24 (24-dehydrocholesterol reductase): enables, NAS PMID:15577914
- Apex1 (apurinic/apyrimidinic endodeoxyribonuclease 1): enables, ISS; ISO
- Adi1 (acireductone dioxygenase 1): enables, IEA; ISS; ISO
- Gsto1 (glutathione S-transferase omega 1): enables, ISS; ISO
- Cyp2a1 (cytochrome P450, family 2, subfamily a, polypeptide 1): enables, IDA PMID:12162851
- Gsto2 (glutathione S-transferase omega 2): enables, ISS; IEA; ISO
- Cyp1b1 (cytochrome P450, family 1, subfamily b, polypeptide 1): enables, IDA PMID:16893557
- Sardh (sarcosine dehydrogenase): enables, NAS PMID:9839943
- Mical2 (microtubule associated monooxygenase, calponin and LIM domain containing 2): enables, ISS; IEA; ISO
- Cyp1a1 (cytochrome P450, family 1, subfamily a, polypeptide 1): contributes to, IDA PMID:10528997 | enables, IDA PMID:11339718; IDA PMID:11370669; IEA; ISO
- Scd (stearoyl-CoA desaturase): enables, IMP PMID:7947684; ISO
- Cyp2b2 (cytochrome P450, family 2, subfamily b, polypeptide 2): enables, IDA PMID:9425052
- Nox3 (NADPH oxidase 3): enables, TAS PMID:15326186; IEA

Genes annotated directly: enables, IEA (170):
Dld, Akr1c14, Oxnad1, Mecr, Aldh1l1, Vat1l, Ndufv2, Acox2, Akr1a1, Sdhb, Akr1b7, Hibadh, Cybb, Hao2, Pyroxd1, Impdh1, Epx, Paox, Maoa, Maob, Aldh1l2, Aox4, Lpo, Ppox, Prdx1l1,
Lao1, Cyb5rl, ENSRNOG00000068011, Adhfe1, Aldh1a1, Nos2, Sord, Aldh1a3, Cyb5r3, Gmpr2, Fasn, Nox1, Il4i1, Aldh5a1, Cyb561, Akr1b1, Aldh7a1, Adh1c, Aldh3b2, Txnrd1, Adh6a, Miox, Aifm2, Aldh1a7, Fads2,
Ptgr1, Rrm2l1, Qsox2, Akr1c3l1, Pyroxd2, Cyb5r4, Bbox1, Akr1c13, Dpyd, Cryzl1, Uevld, Akr1c12l1, Aldh4a1, Adh7, Rrm2b, Cryl1, Aldh1b1, Rrm2, Prdx2, Aldh3b2-ps1, Pipox, Akr1c3, Gfus, Akr1c12, Cyb561d2,
Aox3, Aldh2, Cybrd1, Ldhc, Prdx1, Hadha, LOC134480646, Aldh16a1, mt-Co2, Kdm4b, Fads6, Rnls, Fads3, Mdh2, Adh6, Akr7a3, Adh5, Ldhal1, Sdha, Hadh, Akr1c2, Aldh3b3l-ps1, Aldh9a1, Nos1, Hephl1,
Akr1c19, Aldh6a1, F8, Ldha, Rtn4ip1, Nos3, Nox4, Dct, Gulo, Abcc1, Tyr, Mtrr, Aifm1, Smox, Txnrd2, Cryz, Duox1, Gsr, Txnrd3, Cyb5r2, Akr1d1, Prdx4, Fads2b, mt-Cytb, Ptgr3,
Impdh2, Aspdh, Aldh3b3, Pxdn, Aldh3b1, Hao1, Akr1b10, Akr1c8, Tmlhe, Gstk1, 4930438A08Rikl, Adh4, Aldh3a1, ENSRNOG00000068651, Ldhb, Prdx3, Prdx6, Cyb561a3, Cyb5r1, Suox, Prdx5, Sqor, Ldhal6b, Aldh18a1, Ndufs1,
Glud1, Akr1c1, Tyrp1, Nnt, Gmpr, Aifm3, Heph, Aox2, Mpo, Aldh1a2, Aldh8a1, Ehhadh, Akr1b15, Vat1, Fdxr, Aox1, Mdh1, Duox2, Aldh3a2, Aldh3b2l1

Genes annotated directly: enables, ISO (12):
Oxr1 Cyp1a2 Cyp2d4 Cyp2c6v1l1 Cyp3a2 Cyp3a9 Mmachc Cyp2e1 LOC134485234 Nqo2 Etfdh Cyp2c6

Genes annotated directly: enables, IEA; IBA (5):
- Cp (ceruloplasmin)
- Cryzl2 (crystallin zeta like 2)
- Iyd (iodotyrosine deiodinase)
- Kdm1b (lysine demethylase 1B)
- Ndor1

Genes annotated directly: enables, IEA; ISO (8):
Akr1e2 Ero1a Fads1 Kdm1a Por Snca Sod2 Xdh

Genes annotated directly: enables, IBA (7):
- Coq6 (coenzyme Q6 monooxygenase)
- Cygb (cytoglobin)
- Cyp51 (cytochrome P450, family 51)
- Hsd17b12 (hydroxysteroid (17-beta) dehydrogenase 12)
- Selenof (selenoprotein F)
- Selenom (selenoprotein M)
- Uqcrfs1 (ubiquinol-cytochrome c reductase, Rieske iron-sulfur polypeptide 1)

GO term: oxidoreductase activity
Catalysis of an oxidation-reduction (redox) reaction, a reversible chemical reaction in which the oxidation state of an atom or atoms within a molecule is altered. One substrate acts as a hydrogen or electron donor and becomes oxidized, while the other acts as hydrogen or electron acceptor and becomes reduced.
Identifier: GO:0016491
Synonyms: redox activity
Parent terms: is a catalytic activity
Child terms with annotated genes: monooxygenase activity (154); steroid dehydrogenase activity (42); oxidoreductase activity, acting on CH-OH group of donors (149); oxidoreductase activity, acting on the CH-CH group of donors (65); oxidoreductase activity, acting on the CH-NH2 group of donors (24); oxidoreductase activity, acting on the CH-NH group of donors (27); oxidoreductase activity, acting on NAD(P)H (70); oxidoreductase activity, acting on other nitrogenous compounds as donors (19); oxidoreductase activity, acting on a sulfur group of donors (58); oxidoreductase activity, acting on a heme group of donors (9); oxidoreductase activity, acting on diphenols and related substances as donors (7); oxidoreductase activity, acting on peroxide as acceptor (52); oxidoreductase activity, acting on single donors with incorporation of molecular oxygen (27); oxidoreductase activity, acting on paired donors, with incorporation or reduction of molecular oxygen (241); oxidoreductase activity, acting on superoxide radicals as acceptor (5); oxidoreductase activity, acting on metal ions (27); oxidoreductase activity, acting on CH or CH2 groups (16); oxidoreductase activity, acting on iron-sulfur proteins as donors (2); oxidoreductase activity, acting on the aldehyde or oxo group of donors (67); oxidoreductase activity, acting on phosphorus or arsenic in donors (2); selenate reductase activity (1); oxidoreductase activity, acting on X-H and Y-H to form an X-Y bond (4); dioxygenase activity (94); transmembrane monodehydroascorbate reductase activity (3)
